Relations of Homo sapiens ARPC2 in curated interaction databases, through Pathway Commons

ARPC2 interacts with AARSD1 (BioGRID) [PMID 22863883]; ACOX1 (BioGRID) [PMID 35831314]; ACTB (IntAct/BioGRID) [PMID 26496610, 35271311]; ACTG1 (BioGRID) [PMID 35271311]; ACTN4 (BioGRID) [PMID 35271311]; ACTR2 (IntAct/DIP/BioGRID) [PMID 11805826, 20404198, 22863883, 22939629, 24981860, 26344197 and 5 more]; ACTR3 (BIND/IntAct/DIP/BioGRID) [PMID 11741539, 11805826, 20404198, 22863883, 22939629, 24981860 and 6 more]; ACTR3B (IntAct/BioGRID) [PMID 17353931, 24981860, 28514442, 29568061, 33961781, 35271311]; AGR2 (BioGRID) [PMID 30575818]; AHCY (IntAct) [PMID 28877994]; ANLN (IntAct/BioGRID) [PMID 26496610, 31586073]; ANO7 (BioGRID) [PMID 32176628]; ANP32B (BioGRID) [PMID 22863883]; APPL1 (BioGRID) [PMID 35271311]; ARHGAP17 (BioGRID) [PMID 26344197]; ARL14EP (BioGRID) [PMID 35271311]; ARL3 (BioGRID) [PMID 35271311]; ARL6IP5 (BioGRID) [PMID 35271311]; ARL6IP6 (BioGRID) [PMID 35271311]; ARL8B (BioGRID) [PMID 35271311]; ARNT (BioGRID) [PMID 27684187]; ARPC1A (IntAct/DIP/BioGRID) [PMID 11805826, 22939629, 24981860, 26186194, 26344197, 26655834 and 3 more]; ARPC1B (BIND/IntAct/DIP/BioGRID) [PMID 11741539, 20404198, 20603326, 22863883, 22939629, 24981860 and 8 more]; ARPC3 (IntAct/DIP/BioGRID) [PMID 9230079, 11805826, 20404198, 22863883, 22939629, 23148219 and 8 more]; ARPC4 (BIND/IntAct/DIP/BioGRID) [PMID 11162547, 11741539, 11805826, 20404198, 22863883, 22939629 and 6 more].
ARPC2 interacts with ARPC5 (IntAct/DIP/BioGRID) [PMID 11805826, 20404198, 22863883, 22939629, 24981860, 26344197 and 3 more]; ARPC5L (IntAct/DIP/BioGRID) [PMID 22863883, 22939629, 24981860, 26344197, 26655834, 35271311]; ARPIN (IntAct/DIP) [PMID 24132237]; ASL (BioGRID) [PMID 35831314]; ASXL1 (BioGRID) [PMID 36180891]; ASXL2 (BioGRID) [PMID 36180891]; ASXL3 (BioGRID) [PMID 36180891]; AURKA (BioGRID) [PMID 20603326]; BAG3 (BioGRID) [PMID 23824909]; BCL7C (IntAct/BioGRID) [PMID 24981860]; BICD2 (BioGRID) [PMID 28718761]; BIRC3 (BioGRID) [PMID 30948266]; BMI1 (IntAct) [PMID 34316702]; BOP1 (BioGRID) [PMID 35271311]; BTF3 (BioGRID) [PMID 33644029]; CALD1 (BioGRID) [PMID 35271311]; CALM1 (BioGRID) [PMID 35271311]; CALM2 (BioGRID) [PMID 35271311]; CALM3 (BioGRID) [PMID 35271311]; CALU (BioGRID) [PMID 22863883]; CAPZA1 (BioGRID) [PMID 26344197]; CAPZA2 (IntAct/BioGRID) [PMID 26344197, 26496610]; CAPZB (BioGRID) [PMID 26344197, 35271311]; CCP110 (BioGRID) [PMID 22261722]; CDC42 (BioGRID) [PMID 31871319].
ARPC2 interacts with CDH1 (BioGRID) [PMID 11882288]; CDK2 (BioGRID) [PMID 21319273]; CEP97 (BioGRID) [PMID 22261722]; CFTR (IntAct/BioGRID) [PMID 26618866, 29924966]; CHURC1 (BioGRID) [PMID 24981860]; CLEC16A (BioGRID) [PMID 35271311]; CLEC4D (BioGRID) [PMID 34709727]; CLEC4E (BioGRID) [PMID 34709727]; CORO1B (IntAct) [PMID 17350576]; CROT (BioGRID) [PMID 35831314]; CTBP1 (IntAct) [PMID 31041561]; CTSL (BioGRID) [PMID 34709727]; CTTN (IntAct/BioGRID) [PMID 11018051, 28877994, 35271311]; CUL7 (BioGRID) [PMID 24711643]; CXCR2 (IntAct) [PMID 21876773]; DAPK1 (IntAct/BioGRID) [PMID 32707033]; DBN1 (IntAct/BioGRID) [PMID 26496610]; DBNL (BioGRID) [PMID 35271311]; DOK2 (IntAct/BioGRID) [PMID 31980649]; DTX3 (BioGRID) [PMID 33403043]; DYNC1LI1 (BioGRID) [PMID 35271311]; ECT2 (BioGRID) [PMID 31586073]; EEF2 (BioGRID) [PMID 26344197]; EFHD2 (BioGRID) [PMID 26344197]; EHD1 (HPRD) [PMID 15247266].
ARPC2 interacts with EMC4 (BioGRID) [PMID 27342126]; ESR2 (IntAct/BioGRID) [PMID 21182203, 29509190]; EZH2 (BioGRID) [PMID 36517590]; FAM50A (BioGRID) [PMID 35271311]; FANCD2 (BioGRID) [PMID 31180492]; FGD5 (BioGRID) [PMID 33762435]; FHIP1B (IntAct) [PMID 34882091]; FOXA1 (BioGRID) [PMID 27926873]; FUBP1 (BioGRID) [PMID 22863883]; GATA4 (BioGRID) [PMID 35182466]; GLI1 (BioGRID) [PMID 26603838]; GRB2 (IntAct) [PMID 12577067]; HDAC6 (BioGRID) [PMID 35676659]; HLA-B (IntAct) [PMID 17353931]; HTRA4 (IntAct/BioGRID) [PMID 31470122]; IQGAP1 (IntAct/BioGRID) [PMID 26496610]; KAT6A (BioGRID) [PMID 36180891]; KIF14 (BioGRID) [PMID 31586073]; KIF20A (BioGRID) [PMID 31586073]; KIFC1 (BioGRID) [PMID 35271311]; L1TD1 (IntAct) [PMID 25702638]; LAP3 (BioGRID) [PMID 22863883]; LRRK2 (IntAct/BioGRID) [PMID 20876399, 31046837]; LYPLA1 (HPRD) [PMID 14676205]; MAP1LC3B (BioGRID) [PMID 29149599].
ARPC2 interacts with MAPRE1 (BioGRID) [PMID 35271311]; MAPT (IntAct) [PMID 32812023, 35063084]; METTL1 (BioGRID) [PMID 22863883]; MRPL42 (BioGRID) [PMID 35271311]; MTR (BioGRID) [PMID 22863883]; MYC (BioGRID) [PMID 35013218]; MYH9 (IntAct/BioGRID) [PMID 26496610]; MYO10 (BioGRID) [PMID 36861887]; MYO19 (IntAct/BioGRID) [PMID 26496610]; MYO5C (IntAct/BioGRID) [PMID 26496610]; NAPA (IntAct) [PMID 28877994]; NAPG (IntAct) [PMID 28877994]; NFE2L2 (IntAct/BioGRID) [PMID 32911434]; NIF3L1 (BioGRID) [PMID 22863883]; NPC1 (BioGRID) [PMID 33144569]; NSUN2 (BioGRID) [PMID 22863883]; NTRK1 (BioGRID) [PMID 25921289]; NUPR1 (BioGRID) [PMID 32780723]; OBSL1 (BioGRID) [PMID 24711643]; PAK4 (IntAct) [PMID 29100370]; PARD3 (IntAct/DIP) [PMID 23263278]; PDLIM7 (IntAct/BioGRID) [PMID 26496610]; PFDN5 (BioGRID) [PMID 22863883]; PHGDH (IntAct) [PMID 28877994]; PLEKHA7 (IntAct) [PMID 28877994].
ARPC2 interacts with PLK4 (BioGRID) [PMID 27872092]; PPARG (BioGRID) [PMID 30699358]; PPP1CB (IntAct/BioGRID) [PMID 26496610]; PPP1R12A (BioGRID) [PMID 22863883]; PPP2R5D (BioGRID) [PMID 22863883]; PRKACA (BioGRID) [PMID 22863883]; PRKACB (BioGRID) [PMID 22863883]; PRKN (BioGRID) [PMID 35256949]; PTGES3L-AARSD1 (BioGRID) [PMID 22863883]; PUS1 (BioGRID) [PMID 22863883]; RANGAP1 (BioGRID) [PMID 22863883]; RHOD (BioGRID) [PMID 31871319]; RHOG (IntAct) [PMID 33513601]; RIGI (BioGRID) [PMID 32513696]; RNF138 (BioGRID) [PMID 27684187]; RNF6 (BioGRID) [PMID 27684187]; RNPC3 (BIND) [PMID 16096647]; RPA1 (BioGRID) [PMID 22863883]; RPA2 (BioGRID) [PMID 22863883]; RPN1 (IntAct) [PMID 28877994]; RPRD1B (IntAct) [PMID 28877994]; RPSA (IntAct) [PMID 28877994]; RRBP1 (IntAct) [PMID 28877994]; RSPRY1 (IntAct) [PMID 28877994]; RYK (IntAct/BioGRID) [PMID 35384245].
ARPC2 interacts with SAFB (IntAct) [PMID 28877994]; SCARB2 (IntAct/BioGRID) [PMID 30833792]; SDC4 (IntAct) [PMID 28877994]; SEC13 (IntAct) [PMID 28877994]; SEC23A (IntAct) [PMID 28877994]; SEC23B (IntAct) [PMID 28877994]; SEC24C (IntAct) [PMID 28877994]; SEH1L (IntAct) [PMID 28877994]; SEMA7A (IntAct) [PMID 28877994]; SEPHS1 (IntAct) [PMID 28877994]; SEPTIN2 (IntAct) [PMID 28877994]; SEPTIN7 (IntAct) [PMID 28877994]; SERPINH1 (IntAct) [PMID 28877994]; SET (IntAct) [PMID 28877994]; SETD1A (IntAct) [PMID 28877994]; SF1 (IntAct) [PMID 28877994]; SFPQ (IntAct) [PMID 28877994]; SGF29 (IntAct) [PMID 28877994]; SGTA (IntAct) [PMID 28877994]; SH3BGRL (IntAct/BioGRID) [PMID 31980649]; SH3GL1 (IntAct/BioGRID) [PMID 22863883, 28877994]; SH3GLB1 (BioGRID) [PMID 22863883]; SH3KBP1 (IntAct) [PMID 28877994]; SHANK3 (IntAct/BioGRID) [PMID 21653829]; SHARPIN (BioGRID) [PMID 28775156].
ARPC2 interacts with SHKBP1 (IntAct) [PMID 28877994]; SIK2 (BioGRID) [PMID 33947818]; SIK3 (BioGRID) [PMID 35271311]; SIPA1L3 (IntAct) [PMID 28877994]; SLBP (IntAct) [PMID 28877994]; SMARCD3 (BioGRID) [PMID 24981860]; SMN1 (IntAct) [PMID 28877994]; SMN2 (IntAct) [PMID 28877994]; SMTN (IntAct) [PMID 28877994]; SNRNP70 (IntAct) [PMID 28877994]; SNW1 (IntAct) [PMID 28877994]; SNX9 (IntAct) [PMID 28877994]; SORBS1 (IntAct) [PMID 28877994]; SORBS2 (IntAct) [PMID 28877994]; SOX2 (BioGRID) [PMID 21280222]; SPECC1L (BioGRID) [PMID 35271311]; SPINT1 (IntAct) [PMID 28877994]; SPTAN1 (IntAct) [PMID 28877994]; SPTBN1 (IntAct) [PMID 28877994]; SQSTM1 (IntAct) [PMID 28877994]; SRC (IntAct) [PMID 28877994]; SRRM2 (IntAct) [PMID 28877994]; SRRT (IntAct) [PMID 28877994]; SSH1 (IntAct) [PMID 17350576]; SSR1 (IntAct) [PMID 28877994].
ARPC2 interacts with STAU1 (BioGRID) [PMID 36232890]; STK26 (BioGRID) [PMID 35271311]; STOML2 (IntAct) [PMID 28877994]; STON2 (IntAct) [PMID 28877994]; SUMO1 (BioGRID) [PMID 22863883]; SYNPO (IntAct/BioGRID) [PMID 26496610]; THG1L (BioGRID) [PMID 22863883]; TMPO (BioGRID) [PMID 28902428]; TNIP2 (BioGRID) [PMID 27609421]; TNPO3 (BioGRID) [PMID 22863883]; TOM1L1 (BioGRID) [PMID 22863883]; TOP3B (BioGRID) [PMID 34709727]; TPD52L2 (BioGRID) [PMID 22863883]; TPRKB (BioGRID) [PMID 22863883]; TRAF6 (IntAct) [PMID 17353931]; TRAPPC2 (BioGRID) [PMID 35271311]; TRAPPC2B (BioGRID) [PMID 35271311]; TRIM28 (BioGRID) [PMID 29955894]; TRIM37 (BioGRID) [PMID 33194618]; TRIM67 (BioGRID) [PMID 36215168]; UBE2O (BioGRID) [PMID 36273042]; UBE2Q2 (BioGRID) [PMID 16300736]; UFL1 (BioGRID) [PMID 32807901]; UNK (BioGRID) [PMID 25737280]; USP14 (BioGRID) [PMID 30425250].
ARPC2 interacts with USP22 (BioGRID) [PMID 35271311]; VCL (IntAct) [PMID 12473693]; VCP (BioGRID) [PMID 23383273]; VMP1 (IntAct/BioGRID) [PMID 30833792]; WAS (BioGRID) [PMID 11943145]; WASL (IntAct/DIP) [PMID 24132237]; XPO1 (BioGRID) [PMID 26673895]; YWHAB (BioGRID) [PMID 35271311]; ZNF830 (BioGRID) [PMID 35271311]; ZRANB1 (BioGRID) [PMID 35944360].
ARPC2 is in a complex with ACTR2 (IntAct/CORUM) [PMID 9359840, 14681455, 26655834, 32661131]; ACTR3 (IntAct/CORUM) [PMID 9359840, 14681455, 26655834, 32661131]; ACTR3B (IntAct) [PMID 14681455, 26655834, 32661131]; ARPC1A (IntAct) [PMID 14681455, 26655834, 32661131]; ARPC1B (IntAct/CORUM) [PMID 9359840, 14681455, 26655834, 32661131]; ARPC3 (IntAct/CORUM) [PMID 9359840, 14681455, 26655834, 32661131]; ARPC4 (IntAct/CORUM) [PMID 9359840, 14681455, 26655834, 32661131]; ARPC5 (IntAct/CORUM) [PMID 9359840, 14681455, 26655834, 32661131]; ARPC5L (IntAct) [PMID 14681455, 26655834, 32661131].